Organism: Homo sapiens
Source: miEAA, miRTarBase mature

microRNAs (32):
- hsa-miR-206
- hsa-miR-301a-3p
- hsa-miR-181d-3p
- hsa-miR-3190-3p
- hsa-miR-4745-5p
- hsa-miR-1914-3p
- hsa-miR-3065-3p
- hsa-miR-4655-5p
- hsa-miR-4481
- hsa-miR-6833-5p
- hsa-miR-6784-5p
- hsa-miR-6738-5p
- hsa-miR-1-3p
- hsa-miR-8066
- hsa-miR-423-5p
- hsa-miR-520d-5p
- hsa-miR-6735-3p
- hsa-miR-3972
- hsa-miR-92a-3p
- hsa-miR-1202
- hsa-miR-4316
- hsa-miR-1294
- hsa-miR-2861
- hsa-miR-455-3p
- hsa-miR-613
- hsa-miR-5194
- hsa-miR-3184-5p
- hsa-miR-572
- hsa-miR-6734-5p
- hsa-miR-7114-5p
- hsa-miR-6811-3p
- hsa-miR-3194-5p

microRNA set: PPIB
